Organism: Rattus norvegicus
Source: Gene Ontology annotations
Aspect: cellular component
Further genes annotated only to more specific terms: 531
Evidence codes: ISO sequence orthology

Genes annotated directly (1):
- Neu4 (neuraminidase 4): located in, ISO

GO term: organelle inner membrane
The inner, i.e. lumen-facing, lipid bilayer of an organelle envelope; usually highly selective to most ions and metabolites.
Identifier: GO:0019866
Parent terms: is a organelle membrane; part of organelle envelope
Child terms with annotated genes: nuclear inner membrane (54); mitochondrial inner membrane (478)
